# Hymenolepiasis

Organism: Homo sapiens
Source: Harmonizome dataset DISEASES Text-mining Gene-Disease Association Evidence Scores 2025
Set type: disease
Association: gene-disease associations from automated text-mining of biomedical literature
Measurement: association by text-mining

A parasitic helminthiasis infectious disease that involves infection of the bowel by Hymenolepis nana or Hymenolepis diminuta. The symptoms include diarrhea, gastrointestinal discomfort, itchy anus, poor appetite and weakness. (Human Disease Ontology, DOID_10074)

Genes (14):
CES2, TMEM102, KRT4, TMPRSS15, CES1, EFS, GPR139, GRM5, CTU2, LILRB2, ACHE, CA1, HSPB6, HTR3A
